Gene set: TG(20:1(11Z)/20:3n6/o-18:0)
Species: Homo sapiens
Database: Harmonizome dataset HMDB Metabolites of Enzymes
Link: http://www.hmdb.ca/metabolites/HMDB50660
Set type: metabolite
Association: protein-metabolite associations by manual literature curation
Measurement: association by literature curation

Genes (34):
APOA1, APOA4, APOA5, APOB, APOC3, APOE, CD36, CEL, CES1, CETP, CPT1A, CPT1B, CPT2, DGAT1, DGAT2, LIPA, LIPC, LIPE, LIPF, LIPG, LPL, MGLL, MOGAT1, MOGAT2, MOGAT3,
MTTP, P4HB, PLB1, PNLIP, PNLIPRP1, PNLIPRP2, PNPLA3, PNPLA4, SLC27A1
